voltage-gated potassium channel activity involved in SA node cell action potential depolarization
Gallus gallus, Gene Ontology annotations

Enables the transmembrane transfer of a potassium ion by a voltage-gated channel through the plasma membrane of an SA node cardiac muscle cell contributing to the depolarization phase of an action potential. A voltage-gated channel is a channel whose open state is dependent on the voltage across the membrane in which it is embedded.

Identifier: GO:0086041
Synonyms: voltage-gated potassium channel activity involved in SAN cell action potential depolarization; voltage-gated potassium channel activity involved in sinoatrial node cell action potential depolarization
Parent terms: is a voltage-gated potassium channel activity
Aspect: molecular function
Evidence codes: IEA electronic annotation

Genes annotated directly (1):
- HCN4 (hyperpolarization activated cyclic nucleotide gated potassium channel 4): enables, IEA
